agranulocytosis
Homo sapiens, Rat Genome Database disease ontology annotations

A leukopenia that is characterized by a severe lack of of granulocytes with a drop in granulocyte concentration below 200 cells/mm³ of blood.

Identifier: DOID:12987
Synonyms: agranulocytoses; granulocytopenia; granulocytopenic disorder; granulopenia
Parent terms: is a leukopenia
Child terms with annotated genes: immunodeficiency 59 (1); neutropenia (90); Acquired Agranulocytosis (26)
Evidence codes: EXP inferred from experiment; IAGP association of genotype and phenotype; IDA direct assay

Genes annotated directly (5):
- CSF2 (colony stimulating factor 2): EXP from CTD PMID:11732872
- CSF3 (colony stimulating factor 3): EXP from CTD PMID:15999287
- HLA-DQB1 (major histocompatibility complex, class II, DQ beta 1): IAGP PMID:20868635
- IL1B (interleukin 1 beta): treatment, IDA PMID:1331350
- NQO2 (N-ribosyldihydronicotinamide:quinone dehydrogenase 2): EXP from CTD PMID:14617031; IAGP PMID:14617031

Further genes annotated to more specific terms (89):
AARS2, ABCB1, ABCC2, ACE, AP3B1, ARV1, C5, C5AR1, CCL2, CIC, CLPB, CPT2, CSF3R, CXCR2, CXCR4, CYP2C8, CYP3A5, DBR1, DPYD, ELANE, ERCC1, ERCC2, ERCC6, F10, FCGR2A,
FCGR2B, FCGR3A, FCHO1, G6PC3, GATA1, GATA6, GFI1, GSTP1, GSTT1, HAX1, HIVEP2, HOXD13, HYOU1, IFNA2, IL1A, IL1RN, ITGAM, ITPA, JAGN1, MAPK8IP3, MBL2, MDM2, MKI67, MTHFR, NAT2,
NFKB1, NUDT15, NUP98, PIK3CA, PIP4K2B, POLD1, PTAFR, RBSN, RNF128, RPS14, SASH3, SEC61A1, SLC34A1, SLC35A2, SLCO1B3, SMARCD2, SOD2, SRP54, SRP68, SRPRA, STAT2, STAT3, TCIRG1, TEK, TERT,
TNF, TNFRSF10A, TONSL, TP53, TPMT, TPP2, UGT1A1, USB1, VMA22, VPS13B, VPS45, WAS, WDR1, XRCC4
